TRNP1 (Homo sapiens): relations recorded in curated interaction databases

TRNP1 interacts with MKRN2 (BioGRID) [PMID 32460013]; SNAP29 (BioGRID) [PMID 33961781]; TOP3B (BioGRID) [PMID 35748872].